GO term: labyrinthine layer development
Species: Bos taurus
Database: Gene Ontology annotations
Description: The process in which the labyrinthine layer of the placenta progresses, from its formation to its mature state.
Identifier: GO:0060711
Parent terms: is a animal gross anatomical part developmental process; part of embryonic placenta development
Child terms with annotated genes: labyrinthine layer morphogenesis (1); labyrinthine layer blood vessel development (2)
Aspect: biological process
Evidence codes: IBA biological aspect of ancestor

Genes annotated directly (1):
- GGNBP2 (gametogenetin binding protein 2): involved in, IBA

Further genes annotated to more specific terms (3):
BMP7, HES1, TMED2
